Organism: Homo sapiens
Source: Harmonizome dataset HMDB Metabolites of Enzymes
Set type: metabolite
Association: protein-metabolite associations by manual literature curation
Measurement: association by literature curation

Genes (34):
SLC27A1 APOA1 MOGAT2 PNPLA3 DGAT2 APOC3 APOA4 CD36 CPT1A MOGAT1 LIPE DGAT1 APOA5 APOE LIPC LIPF PNPLA4 CES1 PNLIP MGLL LIPG MOGAT3 PNLIPRP1 APOB CPT2
PLB1 CPT1B LIPA CETP PNLIPRP2 CEL MTTP LPL P4HB

Gene set: TG(22:1(13Z)/20:5(5Z,8Z,11Z,14Z,17Z)/22:5(7Z,10Z,13Z,16Z,19Z))
Link: http://www.hmdb.ca/metabolites/HMDB51864
